Organism: Homo sapiens
Source: ChEA3 tissue library, upper GI
Content: genes co-expressed with the factor in samples of this tissue

Co-expressed genes (300):
OR4C3, MRM3P2, OR8U8, MBD3L5, RP1-223D17.1, RP5-891H21.1, AC062016.2, AC103563.2, BX072566.1, RP11-96J19.4, LCE4A, AC090018.1, TRBV15, RP11-48L13.1, NOS2P4, RP11-183K14.1, BPIFB3, RPL23AP68, RP11-56P9.8, LCE6A, OR4K7P, RP11-564P9.1, KRTAP9-3, RP11-94P11.3, OR7G1,
CTC-280C13.1, PRAMEF28P, RP11-344N17.6, EI24P1, RP11-60E8.3, OR2T2, BPIFA1, CYCSP6, RP11-622J9.1, IGHVIII-5-1, COX6CP18, AP1B1P2, GLDCP1, TSEN2P1, ELK1P1, CFL1P8, DNM1P49, RP11-323A7.1, OR6K6, FAM166AP9, RP13-324D24.1, RP11-60C6.8, RP11-265D19.8, RAC1P6, MTCO1P39,
IFNL4P1, OR6K3, FAM166AP6, RP4-560B9.5, OR8U1, TRBV24OR9-2, KRTAP4-6, IGHVII-51-2, NUP210P1, CTD-2183H9.7, CCNG1P1, RXFP3, RP11-210L7.1, IL9RP2, OR51A1P, RP11-379K17.2, OR5BC1P, FGF7P1, OR4S1, RP11-453N3.1, RP11-580P21.1, GAPDHP50, ERVW-2, SPZ1, SNRPGP13,
OR1A1, HIGD1AP2, AC128677.3, RP11-313I2.10, RP11-300I6.5, SEPTIN14P1, RP11-118N24.2, KB-288A10.17, RP11-97N10.1, RP11-566F5.1, OR1E1, CTD-2144E22.11, OR7E19P, CTB-186H2.2, RP11-474L11.3, OTX2P1, RP11-407P15.2, RP11-693J15.3, VN1R88P, TAF9BP2, CRIPTOP7, VN1R79P, AC009892.5, RP11-536C10.19, RP11-72M10.2,
RP11-65E10.1, OR4D8P, AC005034.2, RP3-431P23.2, RP11-432M8.3, HSFY1P1, RPL12P5, FBXO36P1, RP11-554D15.2, APOOP2, RP11-857B24.2, OR8A2P, RP11-126O22.9, OR2G6, OR51S1, AC002314.4, AC005357.1, ATG3P1, DNAJA1P5, OR8B3, GOLGA2P1, CTD-2501O3.2, ANHX, GIMD1, PSMB11,
AC103564.6, CTB-60E11.12, RP11-46I8.4, RP11-616M22.9, RP11-331O9.2, DPRXP2, CHCHD3P3, RP11-774G5.1, RP11-274J15.2, AC092570.1, RP11-72J9.1, RP11-552E4.5, CFHR2, AC013268.4, OR52N3P, RP11-350G8.4, RARRES2P8, PPP1R26P5, DNAAF11P1, DEFB107A, SMIM12P1, RP11-321E2.12, RP11-89B16.2, PPP1R10P1, RP3-343K2.4,
MTCO1P46, REXO1L8P, CABS1, RP11-459O16.7, RP11-191H23.1, RP11-408E5.6, RP11-667M19.5, RAB42P1, RP1-63P18.2, CTB-60E11.11, AC005178.1, RP11-411G2.1, ABCD1P2, SMR3A, RARRES2P9, KRT126P, AC073072.6, LL0XNC01-220B11.1, ZNF317P1, RP11-77B22.1, MTATP6P9, RP11-78E6.1, SMC4P1, TRBV30, GSTA7P,
RP11-126O22.7, TUBB3P2, RPS3AP52, CH507-145C22.2, HMGB3P23, LL22NC03-80A10.11, NCR2, RP5-937E21.1, CH17-60O17.6, GRAMD4P4, MTATP6P31, PTP4A1P5, REXO1L6P, RP11-104C4.2, RP11-492M19.3, EIF5P2, BCL2L12P1, RP11-46D6.5, RP11-679I18.4, LARP1BP2, FAM90A8, AP000889.2, OR6D1P, CTB-147N14.4, RP11-107P7.6,
ST13P16, DEFB107B, VN2R10P, RP11-489M13.3, OR12D1, GFRA4, SOCS2P2, ATP5PBP6, RP11-167N4.4, RTP2, TRAV3, MTCYBP17, LILRP1, TRAJ12, RP11-276H19.4, OR14K1, RP11-700P18.2, FECHP1, ST6GALNAC2P1, PRAMEF22, RP11-525E9.1, AC009969.1, AP000351.1, RP11-408E5.8, OR4A50P,
RP11-710N8.3, RP11-707M1.7, TP53TG3HP, IFNA22P, RP13-13A3.1, OR7E157P, LOC401913, CTD-2014N11.2, C1QL2, MED15P5, OR51F5P, TAAR4P, DNM1P31, MTATP6P30, RP11-472F21.1, HMGN2P16, OR2T35, BNIP3P36, RP11-178H8.3, OR2S2, IZUMO1R, RP11-69I13.1, MRPL35P4, RP11-404K5.3, AC011225.1,
OR5BP1P, RESP18, AC018865.5, OR3D1P, SLC6A6P1, SEPHS1P7, RP11-740C1.2, PPP4R3C, OR4P4, C1QL1P1, TRIM51DP, RP11-510D21.2, IFNL2, NFU1P1, RP11-753G20.2, OR14A16, KRTAP6-3, WI2-2118C23.2, KRTAP19-4, AC114755.5, NXNP1, OR2H5P, RP11-25D10.2, SNRPGP7, CIMIP7,
CDRT15P10, CABYRP1, KATNBL1P5, PCNPP4, SNX18P27, RP11-277E18.2, CASP3P1, RP11-576N17.4, RP11-536C10.22, RP11-56P9.10, RP11-359P18.7, RP11-263F14.3, KRTAP19-3, RP1-52J10.9, RP11-167P23.4, RP11-136I13.2, VN1R13P, RP11-93O17.1, TRAV8-2, KRTAP20-4, GSTM5P1, OR51A6P, ECM1P2, RP11-813B8.1, POTEB

Transcription factor: SOHLH1 (spermatogenesis and oogenesis specific basic helix-loop-helix 1)
